# Kidney Diseases, Cystic

Organism: Homo sapiens
Source: Harmonizome dataset CTD Gene-Disease Associations
Set type: disease
Association: gene-disease associations by manual literature curation
Measurement: association by literature curation

Genes (8):
SDCCAG8, TMEM67, FAT4, IFT80, ANKS6, INS, NOS3, PTGS2

Link: http://ctdbase.org/detail.go?type=disease&acc=MESH:D052177
